Gene set: interleukin-13 receptor complex
Species: Homo sapiens
Database: Harmonizome dataset COMPARTMENTS Text-mining Protein Localization Evidence Scores
Description: A protein complex that binds interleukin-13; consists of two chains, interleukin-13 receptor alpha1 chain and interleukin-4 receptor alpha chain. (Gene Ontology, GO_0005898)
Set type: cellular component
Association: protein-cellular component associations from automated text-mining of biomedical literature
Measurement: association by text-mining

Genes (19):
- IL13RA1 (interleukin 13 receptor subunit alpha 1)
- IL13 (interleukin 13)
- IL13RA2 (interleukin 13 receptor subunit alpha 2)
- STAT6 (signal transducer and activator of transcription 6)
- MS4A2 (membrane spanning 4-domains A2)
- IL4 (interleukin 4)
- MAP2K3 (mitogen-activated protein kinase kinase 3)
- TYK2 (tyrosine kinase 2)
- HCK (HCK proto-oncogene, Src family tyrosine kinase)
- JAK2 (Janus kinase 2)
- MRC1 (mannose receptor C-type 1)
- MAOA (monoamine oxidase A)
- LYN (LYN proto-oncogene, Src family tyrosine kinase)
- IRS1 (insulin receptor substrate 1)
- IL4R (interleukin 4 receptor)
- SCARB2 (scavenger receptor class B member 2)
- CD36 (CD36 molecule (CD36 blood group))
- STAT1 (signal transducer and activator of transcription 1)
- SCARB1 (scavenger receptor class B member 1)
